Vismodegib
Homo sapiens, DSigDB

Evidence: approved drug, PubChem bioassay activity

Targets (3):
- SHH (sonic hedgehog signaling molecule): IC50 0.015 uM; IC50 1.75 uM
- SMO (smoothened, frizzled class receptor): IC50 0.007 uM; IC50 0.02 uM; IC50 0.033 uM
- ALB (albumin): Kd 5.5 uM; Kd 6.0 uM
